# Exophoria

Organism: Homo sapiens
Source: Human Phenotype Ontology gene annotations

A form of strabismus with one or both eyes deviated outward to a milder degree than with exotropia.

Genes with this phenotype in their diseases (8):
- AFF4 (ALF transcription elongation factor 4): Cognitive impairment-coarse facies-heart defects-obesity-pulmonary involvement-short stature-skeletal dysplasia syndrome (ORPHA:444077, occasional)
- GJA5 (gap junction protein alpha 5): chromosome 1q21.1 deletion syndrome (OMIM:612474, 1/21)
- GJA8 (gap junction protein alpha 8): chromosome 1q21.1 deletion syndrome (OMIM:612474, 1/21)
- HACE1 (HECT domain and ankyrin repeat containing E3 ubiquitin protein ligase 1): Spastic paraplegia-severe developmental delay-epilepsy syndrome (ORPHA:464282, frequent)
- PORCN (porcupine O-acyltransferase): Focal dermal hypoplasia (ORPHA:2092, occasional)
- RAB3A (RAB3A, member RAS oncogene family): Spinocerebellar ataxia 52 (OMIM:621535, 1/1)
- RNH1 (ribonuclease/angiogenin inhibitor 1): encephalitis, acute, infection-induced, susceptibility to, 12 (OMIM:620461, 1/2)
- TRAPPC11 (trafficking protein particle complex subunit 11): TRAPPC11-related limb-girdle muscular dystrophy R18 (ORPHA:369840, occasional)

Identifier: HP:0025313
Parent terms: is a Exodeviation; is a Heterophoria
